# Smad7 (SMAD family member 7)

Organism: Mus musculus
Source: TFLink, small- and large-scale evidence

Targets (15):
- Tnfsf13b (tumor necrosis factor (ligand) superfamily, member 13b)
- Nfkbia (nuclear factor of kappa light polypeptide gene enhancer in B cells inhibitor, alpha)
- Vegfa (vascular endothelial growth factor A)
- Sltm (SAFB-like, transcription modulator)
- Smad3 (SMAD family member 3)
- Tgfb1 (transforming growth factor, beta 1)
- Acvr1 (activin A receptor, type 1)
- Met (met proto-oncogene, receptor tyrosine kinase)
- Muc4 (mucin 4)
- Col5a1 (collagen, type V, alpha 1)
- Glb1 (galactosidase, beta 1)
- Col3a1 (collagen, type III, alpha 1)
- Col1a2 (collagen, type I, alpha 2)
- Acvr1b (activin A receptor, type 1B)
- Col1a1 (collagen, type I, alpha 1)
